# CRX (cone-rod homeobox)

Organism: Homo sapiens
Source: ChEA3, GTEx co-expression library
Content: the 300 genes whose expression follows the factor's most closely across GTEx samples

Co-expressed genes (300):
GNAT1, RHO, AIPL1, GNGT1, SAG, PDC, PDE6A, SAMD7, VSX2, ARR3, NRL, PPEF2, IMPG2, RP1, GCGR, AGXT, SLC27A5, NR1I3, DBH-AS1, LPAL2, APOC2, APOC4, RDH16, C3P1, APOC3,
PROC, KLKB1, HGFAC, LINC02484, ABCC6P1, SLC25A47, SLC22A1, ABCG5, LBX2, CLDN14, F12, APOM, ANGPTL3, SMLR1, UROC1, PAH, MAT1A, APOA5, CYP4A22, GLYCTK, AFM, GCKR, F7, CYP2D7, TMPRSS6,
HISLA, PLGLA, ACOT12, LINC02428, LINC02362, UPB1, SERPINF2, LINC01831, ASGR1, FTCD, CYP2C9, HAAO, SLC22A25, GBP7, TTC36, A1CF, APOA2, AZGP1P1, NAT2, ACSM2A, SLC38A4, CYP2C8, EHHADH, PDE6G, SLC22A7,
APOC1, CYP2D6, BAAT, MST1, ITIH1, PROZ, TFR2, GYS2, PIPOX, FMO3, ABCC6, SLC28A1, LINC02499, ADH1A, F11, CFHR2, ADH6, SLC22A9, TTR, SLC10A1, KNG1, SLC22A24, ACSM2B, ADH4, CYP4A11,
DCXR, PON1, CYP2A6, SLC2A2, ACOX2, LINC01018, HRG, CYP8B1, A1BG, HPD, AHSG, SERPIND1, FAM99B, IL27, FETUB, HSD17B13, ALDH8A1, APOA1, LINC01558, HSD17B6, SLC38A3, SAA4, F9, ACSM5, F13B,
IGFALS, DPYS, CYP4F3, KDM8, RIDA, FUOM, HAO1, AKR1D1, SLCO1B3, TMEM82, C8G, SLC22A10, DMGDH, ACADSB, TDO2, HAO2, ASGR2, APOC1P1, ATF5, ANG, LECT2, HNF4A-AS1, KMO, LGSN, CPS1,
XYLB, MASP2, CFHR3, IGSF23, GLYAT, ABCG8, AKR1C4, CYP2E1, SPP2, C8A, LEAP2, EXOC3L4, HMGCL, CA5A, USH2A, FAM99A, NAGS, AFP, RTP3, LIPC, ZGPAT, LINC00939, VTN, NPC1L1, COLEC10,
CFHR4, MLXIPL, GCHFR, CYP27A1, ADORA2A-AS1, SERPINC1, ABCC2, APOH, ARID3C, MBL2, RCVRN, CYP4F2, TULP1, PGLYRP2, GLYATL1, ACAA1, DECR2, DEPDC7, ITIH4, RBP4, C8B, APCS, DDTL, LIME1, TTPA,
PKLR, LPA, LINC01767, ITIH2, LINC01564, CHST13, NR1I2, TAT, F2, SEPHS2, GLTPD2, LINC02027, UGT2B10, OGFR-AS1, PON3, AMBP, AMDHD1, CFHR1, C5, SERPINA6, SLC30A10, TMEM220-AS1, GOLT1A, SLC17A9, HGD,
OTC, GRB14, LINC00870, LINC01554, HPN, PLG, DHTKD1, PLA2G12B, SHFL, C4BPB, TTC38, HABP2, CPB2, TMEM220, LINC00574, SCP2, PANK1, BDH1, HSD11B1, SARDH, SLC17A2, TMEM176A, AFMID, ADRA1A, SHMT1,
MTHFS, PAQR9-AS1, PRAP1, KHK, DMRTA1, SLC25A13, ORM2, SLC13A5, AGMO, THPO, SPRYD4, BHMT2, RFPL4A, NADK2, LINC01780, CHRNA4, OXER1, PECR, SLCO1B1, APOF, LBX2-AS1, NEU4, IDO2, LINC02225, FYB2,
SLC45A2, SLCO1B7, PROX1, MOGAT2, G6PC1, ALB, ITIH3, ACMSD, SERPINA10, OSGIN1, SERPINA11, MIP, PXMP2, GSTZ1, LINC00907, MGMT, LRCOL1, ARMC6, HNF1A, GRHPR, LINC02037, GRTP1, CES5A, STEAP3, DNAJC25
